Mouse 233 L6 IT ENTl
Mus musculus, Enrichr library Allen Brain Atlas 10x scRNA 2021

Set type: marker genes of a cell type
Resource: https://portal.brain-map.org/

Up-regulated or higher (35):
Ntng2 Tet3 Taf13 Phlpp1 Mest Tex2 Ror1 Etv6 Hnrnpll Rps6ka2 Plpp6 Fndc3a Hsf2 Mgp Garem1 Chst11 Ism1 Gpr85 Slc24a4 Pcsk1 Peli1 Bmp3 Blcap Rgs2 Nabp1
Gm15398 Bcl9 Zdbf2 Dgcr6 Col23a1 Kctd4 Fndc4 Sacm1l Akirin2 Fosl2

Down-regulated or lower (27):
Rpl11 Epb41l3 Tcf4 Mt3 Eif3k Bicral Nrxn3 Kcna2 Smim10l1 Cit Rpl18 Lrp1b Nalcn Antkmt Bend6 B230217C12Rik Rpl28 Naca Rpl7 Pfdn5 Crebrf Nav2 Gm9493 Syne1 Zfp846
Slc24a2 Scn1a
